Organism: Drosophila melanogaster
Source: Gene Ontology annotations
Aspect: cellular component
Evidence codes: ISS sequence or structural similarity

Genes annotated directly (1):
- mGluR (metabotropic Glutamate Receptor): part of, ISS

GO term: G protein-coupled receptor homodimeric complex
A protein complex that contains two G protein-coupled receptors (GPCRs) of the same subtype. Formation of a GPCR homodimer may be important for the transport of newly formed receptors to the cell surface, and the function of the receptor.
Identifier: GO:0038038
Synonyms: G-protein coupled receptor homodimer; G-protein coupled receptor homodimeric complex; GPCR homodimer
Parent terms: is a G protein-coupled receptor dimeric complex
